TRIPHENYLSTANNANOL
Homo sapiens, DGIdb

Targets (5):
- ESR1 (estrogen receptor 1): DTC
- AR (androgen receptor): DTC
- KAT2A (lysine acetyltransferase 2A): DTC
- RXRA (retinoid X receptor alpha): DTC
- VDR (vitamin D receptor): DTC
